Organism: Homo sapiens
Source: GenCC gene-disease validity submissions

Genes (3):
- DNAJC6 (DnaJ heat shock protein family (Hsp40) member C6): supportive (autosomal recessive, Orphanet) PMID:22563501 PMID:23211418
- PODXL (podocalyxin like): supportive (autosomal recessive, Orphanet) PMID:26864383
- SYNJ1 (synaptojanin 1): supportive (autosomal recessive, Orphanet) PMID:23804563 PMID:23804577

Disease: atypical juvenile parkinsonism
Identifier: MONDO:0018321
